mmu-miR-17-5p (part 1 of 3)
Mus musculus, DIANA-TarBase v9

Targets supported by HITS-CLIP (5615):
Ubn2, Iqgap2, Fgf13, Sgpp1, Cog8, Elf2, Fbxl20, Mlh3, Coa7, Ppp3cb, Gria4, Kpna4, Zfp467, Zfyve28, Arhgap12, Cbr4, Ccny, Syt13, Aopep, Hc, Xpa, Apc2, AU022252, Zfp120, Osgin2,
Cdip1, Ar, Aspdh, Dhx29, Zfp959, Tmem128, Chst3, Slc10a3, Dennd4c, Ttc9, Mtx2, Tnfrsf21, Pspc1, Atp6v0a2, Prdm2, Gpr18, Sh3bp4, Thap1, Atg13, Fam161b, Bche, Arhgap25, Smim13, Ascc3, Trim37,
Eed, Egln3, Tbx21, Cops7b, Irf2bpl, Adgrb3, Cplx2, Pet100, Akirin1, Nfatc2, Fbrs, Peak1, Tead3, Tbc1d24, Cbs, Pik3cd, Mtnap1, Zfp710, Smtnl2, Pnpla2, Casp1, Mapda, Zfp747l1, Gm52968, Zfand4,
Atad3a, Oip5, Nemp1, Sdhaf1, Cisd2, Tmem117, Cog3, Plaat3, Zfp369, Zfp456, Pigq, Lin54, Rgs16, Rfng, Nfat5, Rdh12, Bhlhe40, Tmem214, Fhip2b, Atp2b2, Srxn1, Asf1a, Fgfr1op2, Trim36, Ciao1,
Fetub, Sptbn2, Camk2n1, Rps6kb2, Pmpcb, Vopp1, Daam1, Dock6, Hif3a, Cpeb3, Tmed8, Fchsd2, Atp10d, Diaph2, Fastk, Syne4, Adap2, Adcy9, Gnpda2, Brwd3, Atrip, Usp24, Sh3bp5l, Panx1, Adam22,
Uggt1, Scx, Coq5, Lrig3, Chpt1, Nipa2, Laptm5, Nabp1, Zfp346, Tirap, Elp1, Mbd4, Usp16, Itgb6, Sgo2a, Plek, Trp53bp1, Iqsec1, Ebag9, Tsen2, Tmem41a, Irag2, Tfdp2, Hs6st1, Tnfrsf9,
Helb, Ptprj, Cux1, Zfx, Kif14, Ttc19, Klhl2, Pds5a, Zfp217, Tet1, Parp6, Zfp518b, Snhg11, Kmt5c, Vps13b, Tmem179b, Reps1, Chst15, Nit2, Cpq, Strn3, Gpnmb, Pip5k1b, Brcc3, Pole2,
Ddx43, Cep192, Kctd12b, Guf1, Rab6b, Smim14, Sirpa, Dnaaf9, Snn, Serpina12, Rubcn, Lpar4, Tmem230, Ska2, Smarcad1, Serpinc1, Dbt, Bfar, Patl1, C1qtnf3, Hpdl, Plekhm2, Tti1, Prg4, Pitpnm2,
Plekha2, Socs2, Hhex, Zfp72, Zfp280d, Rbm38, Scaf4, Gen1, Sik1, Gata6, Wdfy2, Emg1, Tmem64, Zfp958, Anks1, Dusp3, Srgap2, Sos2, Arhgap9, Snx25, Prex2, Ypel2, Cd163, Gtse1, Slc25a35,
Ints6, Tnnt1, Thrsp, Slc16a2, Zfp512b, Cep97, Tnnt2, Ankrd9, Samd12, Fsd1l, Agfg2, Mib1, Kat8, Retreg1, Agtrap, Tab1, Coa5, Deptor, Cmklr1, Rabggta, Aida, E2f5, Pgpep1, Atp6v0e, Myo18a,
Srek1, Tmem129, Prxl2c, Dapk2, B4galt5, Adam23, Nek1, Cbx4, Sack1g, Neto1, Mks1, Inpp5a, Rasgrp2, Kif1b, Pom121, Thoc1, Zfp292, Rb1cc1, Stc1, Rnf144b, Clec14a, Gm6993, Armc8, Slc8a1, Ephx2,
Naif1, Sugt1, Fhip1a, Fam8a1, Wapl, Lrig2, Pcdh7, Anapc13, Ptp4a3, Abca5, Tigd2, Frat2, Gabbr1, Map4k3, Doc2g, Meaf6, Zdhhc15, Dclk1, Slirp, Lrp5, Alkbh8, Thnsl1, Gstt1, Zfp46, Adgre5,
Map10, Zfp69, Coq4, Gtf2h5, Pou2f1, Stard9, Adprm, Uroc1, Tsc22d3, Plagl2, Ccdc167, Sod3, Gcnt1, Pgm3, B9d2, Mtcl2, Ppih, Stard5, Pias1, Reep1, Aggf1, Polr1e, Zfp334, Dusp5, Slc4a7,
Gtf3c4, Supv3l1, Dnmbp, Hr, Bhlhb9, Tmtc4, Sppl2a, Mppe1, Dnajb14, Des, Ccdc97, Fgg, Angptl4, Atg3, Slco2a1, Zap70, Cacnb4, Slc23a2, Sema6a, Khdc4, Leng8, Vangl1, Kif3a, Adarb1, Szt2,
Pde1a, Mphosph9, Pkd1, Slc39a8, Trak1, Adam1a, Tomm70a, Yipf1, Acp2, Gpr107, Cyp3a13, Slc2a3, Msrb2, Lcmt1, Ezr, Usp15, Iffo2, Mtln, Ltbp2, Sigirr, Paip2b, Zbtb20, Serinc5, Letm1, Acvr1,
Bcl2l1, Bahcc1, Itgb3, Kcnn4, Hdhd5, A130010J15Rik, Zfand2a, Creb3l2, Pxk, Mbtps2, Zranb1, Dtx4, Parg, Csnk1g1, Lat, Mcf2l, Mdfic, Cnot7, Pgm5, Dvl3, Macir, Nsmaf, Rsbn1, Septin6, Ezh1,
Garin3, Lrch2, Mrps27, Pecam1, Dym, Pip4k2b, Camsap1, Rnf26, Pdcd5, Traf2, Csf2rb2, Entpd1, Trip10, Atp2a1, Vav1, C9orf72, Ifi203, Gpt, Mrrf, Lemd1, Leprotl1, Pcnx3, Zfp119a, Rmdn3, Cul5,
Hdac4, 5031439G07Rik, Myt1l, Ankra2, Naa35, Ythdf3, Aldh4a1, Coq3, Ptprm, Tubgcp5, Slc25a37, Gimap3, Pcyt1b, Pikfyve, Rragd, Nat10, Batf3, Gbp4, Unc13d, Acsl6, Rps6kb1, Rpf2, Mob3c, Gucd1, Galnt18,
Mcc, Atxn7l1, Fxyd5, Mpeg1, Golga3, Etfdh, Pkn1, Pex2, Bcl11a, Habp4, Fbxo42, Rbbp9, Trim56, Antxr2, Wdr37, Abcc1, Rora, Med12l, Blm, Traf3ip2, Tmem138, Afap1l2, Cacna1c, Hp, Nat8f2,
Zc3h12d, Dhx32, Golgb1, Cpap, Klhl42, Ncoa3, Stil, Arhgap30, Zfp568, Krit1, Prmt3, Susd6, Cd84, Map3k13, 2310057M21Rik, Trappc8, Acer2, Ext1, Mphosph10, Fam149b, Ccdc86, Champ1, Rfx7, Stard13, Ugt2b35,
Afg3l2, Acap2, Cdc42ep4, Esr1, Wnt5a, Klf11, Isy1, Ift140, Mpp1, Slain2, Calr3, Jagn1, Ccdc6, Mtmr10, Spidr, Nsun4, Tspan13, Trappc9, Numb, Sptb, Golm2, Pim3, Arhgef37, Bcl11b, Gm12185,
Fndc5, Zfp703, Klf15, Dock4, Garem1, Gch1, Aspscr1, Ap4m1, Sorbs1, Cyth2, Kifap3, P2rx7, Zfc3h1, Otud6b, Ube2k, Ncapd3, Slc36a1, Shprh, Slc29a2, Mfsd12, Mrps28, Actr6, Plk4, Plcl2, Qprt,
Swap70, Srr, Ppat, Lrif1, Gcc2, Naaa, Wdr45, Zfp146, Eif2s3y, Wipf1, Cracr2a, Sgk1, Sort1, Megf8, Rdh14, Suclg1, Nr3c2, Nt5c3, Usp54, Diablo, Sema7a, Abcc2, Pcdh11x, Cdr2, Ino80d,
Arhgef6, Edil3, Cntln, Sec16b, Slc35c1, Dyrk1b, Slc33a1, Gdap2, Osbpl3, Heatr1, Gpam, Unc5d, Pdpk1, Napg, Ctss, Crebl2, Shq1, Tank, Rnf145, Cutc, Psmg1, Adamts4, Pcif1, Eef1akmt2, Pggt1b,
Bcl7b, Kctd18, Map3k12, Tmem168, Megf10, Kat6b, Ehmt1, Xdh, Arid1b, Sft2d1rt, Tmem47, Fbxl17, Ap1s2, Tshz1, Ttbk2, Bahd1, Tnfrsf11a, Cyria, Selp, C8a, Ank1, Trim24, Vtn, Utp20, Snf8,
Abr, Rheb, Vsir, Otud7b, Cd80, Zfp54, Muc3a, Plekha7, Thada, Ark2c, Thoc6, Ikzf3, Smarcb1, Actn3, Zfp655, St8sia1, Zfp770, Epha5, Kcnj10, Uimc1, Sgcg, Slc35b1, Pter, Gucy1b1, Chmp1b2,
Zfp26, Apoe, Fig4, Gamt, Plod2, Hccs, Tmem71, Bod1l, Paqr9, Angel2, Zmiz2, Hsf2, Glrx, Cpt1b, Dcp2, Nudcd2, Zfp639, Hnf1b, H2ax, Fam43a, Stab1, Lmbrd1, Ptpro, Usp20, Stk10,
Rfx1, Slc9d1, Slc25a20, Adss1, Gm28635, Slc7a6, Tom1l2, Itprid2, Tmeff1, Gpatch2l, Mttp, Tmx3, Atr, Arhgap42, Mbnl3, Clcn4, Treh, Evi2, Cisd1, Rbm6, Ppip5k2, Hycc2, Elmod1, Afdn, Emb,
Ubald2, Etaa1, Cep104, Plpp3, Ptpn4, Tars3, Tsfm, Plxna2, Cdc40, G6pc3, Amd1, Cwc25, Helz2, Nsg2, Lmbrd2, Cped1, Itsn2, Tnfrsf19, Fem1a, Id4, Agt, Ppp1r16b, Kif2a, Zwilch, Lsm3,
Slc26a2, Aox3, Gnb5, Spring1, Akr1c19, Dctd, Dclk2, Prpf18, Fkbp11, Iqgap3, Akap1, Slc36a4, Syt11, Gcfc2, Insr, Obsl1, Phf20, Ablim3, Cyfip1, Hsd17b7, Dis3l, E2f7, Rnf168, Podnl1, Cd38,
Dram1, Mis18bp1, Glmn, Bicd2, Ypel5, Arid1a, St3gal4, Trabd, Pdk4, Ubr4, Cyp27a1, Hs2st1, Etnk1, Ldhd, Tmem62, Nanos1, Mocos, Coq8a, Plxnd1, Exoc2, Pcp4l1, H3c6, U2surp, Greb1l, Phkb,
Atp8b4, Trappc14, Cpsf6, Nop58, Inhba, Ctla4, Tfip11, Dusp1, Hinfp, Haus1, Zmym3, Vcpip1, Bcl2l2, Itpr3, Egr2, Slco2b1, Reln, Abcb7, Dgcr2, Stam, Pik3cb, Zfp772, Rgs5, Rbm15, Ccdc18,
Gdf11, Arl5b, Zfp654, Bscl2, Dennd1a, Zdhhc21, Rasal2, Ago3, Dnajc6, Cdk18, Lcp2, Smad6, Pfas, Il4ra, Spink5, Rnf207, Nab1, Mtus1, Dalrd3, Pex7, Cyth1, Madd, Nckap1l, Ibtk, Kntc1,
Tnfsf14, Bnc2, Mknk1, Rnf220, Tlr4, Atp8a1, Tpcn2, Dmpk, Pdp2, Aass, Asb5, Gzmb, D5Ertd579e, Zfp451, Zfp943, Ufl1, Golga5, Hoxa7, Fam221a, Cpped1, Usp13, Foxq1, Crebzf, Styxl2, Mid2,
Dram2, Pdcd10, Tmem18, Ncapg2, Klhl6, Alkbh1, Mob1b, Klhl41, Tacc2, Lrrc8b, Bltp3b, Cep85l, Lrrc14, Enox2, Lgalsl, Pkia, Klb, Minpp1, Jazf1, Tlr1, Stard7, Flrt3, Qser1, Adamts7, Mrc1,
Naa15, Eepd1, Gtf3c6, Klhl7, H2-M3, Pnisr, Mef2d, Dennd5b, Eri1, Gm50387, Nip7, Ankrd44, Mpc2, Ugt1a5, Dad1, Speg, Rab11fip2, Fst, Dedd2, Cand2, Creg1, Glipr1, Nup210, Slc2a12, Pex11b,
Zfp322a, Tsg101, Ptgr2, Slc35f5, 2410004B18Rik, Smim10l2a, Cyth4, Skp2, Ubtd1, Arb2a, Selenbp1, Alg2, Rgn, Tmem87a, Scube2, Skap1, Gal3st3, Sh3d19, Mlxipl, Phf6, Stxbp2, Fosl1, Abl2, Olfm1, Emc1,
Birc2, Rbm24, Sys1, Lrp12, Lonrf3, Fam131a, Keap1, Pheta1, Grpel1, Pcdh9, Kng2, Ldlrad3, B4galt7, Cacna1s, Mphosph8, Unc93b1, Cenpw, Erich1, Zbtb10, Zfp160, Obscn, Fhl1, Haspin, Gas2l3, Thrb,
Gpalpp1, Pdgfb, Sh3bgrl2, Cavin4, Rmp64, Asb8, Slco1c1, Cish, Mxd1, Adamts2, Rtl8b, Cyp39a1, Tbc1d9, Rmi2, Kcnb1, Zcchc2, Lcp1, Glrx5, Rbm12, Gfpt2, Slc71a2, Tmem161b, Sall1, Rap2a, Acsm1,
Kalrn, C9, Taok1, Mtmr6, Zfp455, Rimoc1, Nptxr, Il15ra, Gm20604, Cpsf2, Clybl, Pmm2, Adam15, Sash1, Plaa, Rdh13, Igsf23, Chd7, Zbtb5, Zfp677, Palm3, Pign, Cenpe, Hal, Fbh1,
Tbc1d9b, Smoc2, Derpc, Brca1, Rasa3, Slc25a51, Pnkd, Stk35, Ssh2, Cd6, Preb, Ms4a4b, Corin, Mecp2, Pirb, Nup155, Mms19, Dmtf1, Zfp395, Ide, Myo19, Tmt1b, Ing4, Dsn1, Pgs1,
Slc46a1, C87436, Ppcdc, Dusp18, Serpine2, Aif1l, Kifbp, Fuca2, Adsl, Apeh, Mrpl35, Kdm5b, Serpina1a, Zfp275, Hcn2, Dnajb9, Septin9, Sell, Slamf6, Nmt2, Ca3, Agpat5, Sap30, Malt1, Rcbtb2,
Ikzf5, Slitrk4, Nme4, Trim32, Tiam1, Masp2, Pwwp3a, Ptch1, Bcl2a1b, Ppme1, Pigu, Creb3, Magi3, Dcph1, Myocd, Zic2, Ptger4, Dmwd, Senp5, Dapk1, Trip13, Hadhb, Slc37a2, Thap12, Arhgap24,
Tfap4, Ypel4, Myom2, Foxd1, Plbd1, Swsap1, Vcpkmt, Nbas, Klf7, Srgn, Armcx1, Lrch3, Ccdc9b, Uba6, Aqp4, Eppk1, Abcc8, Ces1f, Ubl4a, Ndufaf3, Map3k20, Gxylt1, Braf, Cenpt, Myh4,
Eif4e3, Nfil3, Larp1b, Pcnx4, Tent2, Prpf4, Rapgefl1, Pptc7, Mocs3, Dyrk2, Limch1, Pcdhb17, Trmt10c, Parp2, Kif18a, Zfp687, Czib, Rnf103, Rnf40, Zfp68, P2ry10, Spryd3, Crem, Dbr1, Unkl,
Aldh1b1, Mief1, Grk5, Ank2, Tyk2, Dennd10, Znrf1, Polr3g, Nup37, Shisa6, Slc25a45, Pik3r4, Fbxo34, Mier3, Osm, Hey1, Notch3, Lrrtm2, Slc18a2, Dnajc18, En2, Myo18b, Spr, Ric8b, Lratd2,
Gabpa, Tnrc6b, Snx16, Wiz, Tacc1, Prodh2, Cacna1g, Tek, Ncoa5, Fyb1, Sox8, Acot2, H13, Slc72a1, Arhgef5, Abhd3, Chrna1, Pipox, Tasor2, Clcn3, Pik3c3, Arhgef17, Osbpl8, Atp8a2, Tnfsf10,
Clasrp, BC004004, Mdp1, Golph3l, Aldh1l1, N4bp2l2, Adck2, Nbn, Med7, Ccn2, Pgm2l1, Baz2b, Rtn1, Ctdspl2, Hexim1, Sbno1, Mims1, Slc1a5, Tefm, Csnk1g3, Pak1ip1, Riox2, Slc35d2, Slc11a1, Hars2,
Sidt1, Pgls, Tnfrsf4, Anks4b, Anxa11, Magi1, Aim2, Ctnnal1, Tmem268, Dpy19l4, Vkorc1l1, Trip11, Osbp2, Myh1, Musk, Socs6, Magt1, Tes, Tmem101, Itprip, Il24, Yy1, C4b, Gosr1, Edn1,
Senp2, Niban1, Zfp449, Trmt1l, Klhl3, Etfbl, Tmem150c, Asf1b, Zbtb33, Jak2, Poglut2, Prcp, Pm20d1, Hcfc2, Msl3l2, Ndufb2, Rnf152, Zc3h6, Rnf34, B9d1, Adgrg6, Tbc1d1, Harbi1, Dido1, Heg1,
Spn, Hgsnat, Mtmr7, Il7r, Cnnm4, Septin7, Bdp1, Dnajc3, Mapkapk5, Yars2, Ap1g1, Rabl2, Phf19, Rhobtb2, Tstd3, Zfp865, Mtss2, Slc30a5, Usp39, Prkcq, Arhgef10, Exoc1, Sgk2, Fam174a, Casq1,
Pdzd2, Rnf138, Bub1, Rab11fip5, Popdc1, Acsl3, Fbxo33, Mfhas1, Lonrf1, Slc52a2, Yes1, Trub2, Rftn2, Pard6b, Bcl6, Sik2, Lurap1l, Zfp868, Fyttd1, Fam222b, Spns1, Wdr59, Fam53a, Irak3, Ythdf2,
Tbc1d22b, Ccnh, Dip2a, Jph1, Atg5, Psme4, Ube2d2a, Pah, Alg5, Ddx54, Plekhh1, Hipk2, Scmh1, Marchf7, Pakap, Cgrrf1, Kri1, Cacul1, Trib1, Rilpl1, Trps1, Ube2d3, Grk2, Abi3, Jchain,
Sprtn, Dmgdh, Mtf2, Pdp1, Alpk3, Phf21a, Ap4b1, Ppt2, Chac2, Brd10, Farp2, Gid4, Slc25a23, Myd88, Mob2, Rnasel, Hps4, Syt4, Zfp580, Ip6k3, Mef2a, Mief2, Ipcef1, Rab3ip, Tmf1,
Eogt, Mipep, Secisbp2l, Cwc22, Dagla, Fasl, Pdgfa, Gm44502, Crot, Otulin, Zfp282, Bcar3, Zbtb6, Ebf3, Mustn1, Ift46, Cybb, Cyp2c68, Ctsc, Dera, Ppil3, Cdh5, Ppp1r3a, Aifm2, Cyrib,
Zfp622, Timm9, Casq2, Slc27a5, Cst6, Snapc1, Tsn, Tmc7, Oas3, Rad17, Il2rg, Med14, Babam2, Dffa, Polm, Dusp22, Cep162, Aldh3a2, Xirp1, Tmem170b, Pum3, Tox, Zbtb41, Lyset, Prkg2,
Hjv, Nol10, Trim3, Map4k5, Gzma, Ndufab1, Hagh, Zbtb43, Alas1, Celsr1, Zfat, Ftcd, Unc80, Sh3bp5, Dolpp1, Lbr, 4930503L19Rik, Smad5, F2rl1, Trmt2b, Cecr2, Zxdc, Rxylt1, Osmr, Vps25,
Exoc5, Diaph3, Tm6sf1, Sgcb, Suv39h2, Agxt2, Ddx46, Zkscan6, Opa1, Ecd, Orc2, Irx3, Ube2g1, Nectin3, Kcnk9, Prkar2a, Ddhd1, Cox10, Gm20425, Cep350, Lrch4, Dis3l2, Vmac, Clk4, Mier1,
Mto1, Edem3, Dph5, Tnfsf11, Atpaf1, Rgs1, Zfp516, Atxn2, Tbk1, Gfi1, Zcchc8, Gtf2h1, Uba7, Amer1, Rps19bp1, Lpp, H3c14, Marchf2, Sppl2b, Ufsp2, Tet2, Mtor, Galnt3, Sytl2, Kdm5a,
Eaf1, Rnf130, Zfp319, Thoc2, Lifr, Rfc2, Ube2n, Cdc42bpa, Med17, Tbc1d30, Slc19a2, Mup3, Rubcnl, Rftn1, Gtf2h3, Jun, Zdhhc8, Mycl, Arap2, Gpr34, Pbx3, Cd36, Adamts16, Cdh13, Ncbp2as2,
Abhd2, Acta1, Nr1d2, Poc1a, Faah, Csf1r, Ap4e1, Sec61a2, Fam193a, Cep290, Rint1, Zhx3, Cpd, Cabin1, Kynu, Ryr1, Mcph1, Alg14, Fancc, Tgoln1, Hpx, Traf3, Glt8d1, Alg13, Prkch,
Acaca, Gnl3l, Irgq, Nek7, Setbp1, Ate1, Supt7l, Ebna1bp2, Fndc10, Pstpip2, Nrros, Rcc1, Nr2c2, Slain1, Marchf8, Clvs1, Wwp1, Lpcat1, Creb5, Usp49, Gstp2, Ube2d1, Ret, Phlpp2, Fbxo40,
Dusp7, Plcb4, Zfp9, Csnk2a2, Pus1, Pdcd7, Naglu, Zbed6, Armh3, Ccdc47, Hao1, Myl3, Sgms1, Gm49394, Cuta, Slc67a1, Gm49356, Osbpl7, Kcng2, Psme2b, Zfp110, Kti12, Prkdc, Kpna1, Parm1,
Ptpre, F11r, Bet1, Firrm, Dcaf13, Ppp1r13l, Zranb3, Dsp, Tjp1, Phactr2, Nmd3, Dph6, Atf7, Oxr1, Apaf1, Slc20a2, Poglut3, Hpf1, Itgal, Auts2, Sdccag8, Fkrp, Cryzl1, Scfd1, Ubl3,
Pcdh19, Cd14, Simc1, Slfn2, Mon2, Bbs7, Smurf2, Rab3gap2, Ankrd46, Rbm26, Meis2, Edem2, Apex2, Fgfr3, Slc7a7, Selenoi, Epb42, Pacs1, Elovl7, Hspb7, Tradd, Runx1t1, Cd247, Rbpms, Igf1r,
Foxf2, Shld1, Plxdc1, Gpr63, Stat1, Fastkd2, Luc7l3, Tiparp, E130308A19Rik, Eci2, Mrpl3, Gtf2a1, Pcgf5, Mblac2, Zic1, Ica1, Scarb2, Ptpn7, Rpgrip1l, Tspan32, Plekhj1, Cyfip2, Mindy3, Knl1, Tcta,
Arhgap21, Mrps25, Oplah, Fahd1, Hmgxb4, Atp6v1h, Cfl2, Terf1, Ubash3a, Zbtb4, Vps8, Btbd8, Dnajb5, Fign, Upf2, Ctr9, Rb1, Ccr5, Scml4, Rmi1, Gskip, Zfp418, Tmod2, Sall4, Camk2a,
Ptpn14, Lats2, Mpst, Cacna2d1, Leo1, St3gal6, Ncor2, Raver1, Pbk, Kdm3a, Arhgef9, Rnf8, Atp6v1c1, Gprin3, Zfp157, P2ry12, Eng, Ppp2r5a, Ppm1l, Mfn1, Znrf3, Fam20a, Gtpbp4, Exosc5, Pinx1,
Ciz1, Rab39b, Pcmtd2, Neurl4, H3c11, Hpse, Far1, Arih1, Ifnar2, Lsr, Garre1, Rapgef2, Tbl1xr1, Dhrs3, Myo5a, Klhdc10, Tmem131, Nek6, Serpinf2, Mideas, Tbkbp1, Dnajc28, Socs7, Dcbld1, Wdr81,
Alcam, B4galnt1, Csrp3, Phlda1, Tnfaip8, Rsrc2, Gnb4, Pigr, Ints7, Grb14, Atl2, Bdh1, 1110059E24Rik, Pik3cg, Pask, Pctp, Cnksr1, Irs2, Ccnk, Erlin2, Itih3, Epb41, Cacng4, Map1b, Serbp1,
Usp6nl, Septin10, Arhgef18, Med20, Hivep2, Wfs1, Runx1, Pi4ka, Uchl5, Nfatc1, Cd72, Irak4, Mettl8, Lcor, Acsm3, Wdr47, Efhd2, Plekhm1, Mug2, Znrd2, Apoc2l, Zfand6, Zdhhc17, Bzw2, Itga6,
Gatd1, Ppp1r9a, Ikzf2, Inmt, Ccdc34, Nop53, Med16, Dpysl2, Gab2, Tbc1d13, Bcl9, Tbcel, Metrn, Erp29, Cmya5, Pi15, Orc3, Il10rb, Grin2a, Septin2, Cyld, Dhx8, Prrg1, Lin7c, Ccnt2,
Zdhhc9, Ftsj1, Hbegf, Serpina10, Ganc, Lad1, Klhl30, Neurl1b, Sart1, Plekhb2, Polr2h, Ca13, Hycc1, Zfp707, Zfp729a, Smim12, Tgfb1i1, Ddi2, Zfp39, 9930012K11Rik, Adk, Clcc1, Lrrn2, Gucy1a1, Pnpla8,
Flrt2, Mctp2, Erf, Stk17b, Rbm41, Tmem186, Cth, Ston2, Emsy, Rcan2, Mmp12, Myh6, Aven, Septin1, Gpr183, Myo10, Fbxo4, Arfip2, Brpf1, Crbn, Prrt1, Prkab2, Lekr1, Cd274, Gpsm1,
Trim55, Gca, Faf1, Phf11c, Rbm4b, Inhca, Mtarc2, Rnf123, Reps2, Tmem106b, Ttc7b, Mosmo, Ehbp1l1, Prox1, Serpina1e, Psmb8, Gatad2b, Zcchc4, Scn4a, Nr1h2, Marchf5, Patz1, Ttc4, Gldc, Nemf,
Apon, Nln, Zbtb38, Slc25a32, Lrp4, Zkscan8, Rbm28, Inpp4b, Foxo1, Taf13, Cdc25a, Fam135b, Cmtm4, Ccr4, Cd4, Ggta1, Rbm14, Bivm, Ncapg, Nfib, Ppig, Ehbp1, Psd3, Slx9, Kcnk6,
Frmd4b, Eef1e1, 1600012H06Rik, Zfp532, Antxr1, Armc1, Adm, Lair1, Pafah1b2, Nedd1, Cd2bp2, Inpp5k, Hspb8, Polk, Kansl1l, Cep57, Zfp503, Sdad1, Ralgapa1, Nkx2-5, Ube3a, Slc1a2, Tmem63b, Cip2a, Mkrn1,
Cmtm8, Cnksr2, Arv1, Fyco1, Abcb11, Dguok, Tbpl1, Cps1, Alyref2, Pias4, Grtp1, Dip2c, Gpr157, Hmmr, Rttn, Kidins220, Sox6, Dennd2d, Anapc7, Tada3, Eno2, Slc6a13, Islr, Pds5b, Morc3,
Kdsr, Smg6, Bckdk, Btbd7, Map2k4, Slc25a34, Ino80, Mrpl33, Ereg, Abca2, Neurod1, Ccl4, Raph1, Tor4a, Rhbdf2, Nt5dc1, Smpd1, Stx8, Cyp2e1, Efcab14, Ppargc1b, Cap2, Vps13c, Dgkq, Sestd1,
Camk2d, Apom, Jag1, Tvp23b, Zfp874b, Zmpste24, Aqp1, Cnot4, Top2b, Papss2, Klf5, Grm5, Adgre1, Svil, Tut4, Fam133b, Chordc1, Gm28035, Psmb9, Usf2, Rnf38, Ppp2r2c, Afg3l1, Trappc2, Cacna1e,
Ahsa2, Jakmip1, Dnhd1, Bri3bp, Osbpl2, Sv2a, Bard1, Ap5s1, Ppp3ca, Zfp1, Eefsec, Zbtb45, Fndc1, Tbcb, Ppfibp2, Cd3g, Slc12a2, Sntb2, Acbd7, Prkcd, Myh7, Akr1c12, Ppp1r2, Gpd1l, Efl1,
Coq10a, Ankzf1, Lpin1, Galm, Nck1, Gm21988, Paxip1, Lrrc2, H1f4, Sgca, Syk, Mis18a, Stk4, Serpina1b, Id1, Pif1, Chrnb1, Nudt12, Kansl1, Ficd, Fgf2, Rprd1a, Pank2, Selenos, Lamtor3,
B3gnt2, Steep1, Tarbp2, Cyp4b1, Ctsh, Ptpn22, Bhmt2, Parp14, Ackr3, Msi2, Dgkb, Herc1, Atp10a, Smim15, F2, Trappc5, Zfp53, Itm2a, Mxi1, Gimap7, Trim54, Cep44, Slc30a4, Nomo1, Lrrc1,
Cmtr1, Leng1, Arfgef2, Chrm4, Asb14, Pprc1, Cpeb1, Bclaf3, Akr1c18, Cd37, Gclc, Ergic2, Nrap, Espl1, Uspl1, Nfs1, Gpkow, Ddx60, Mastl, Sec23ip, Mtmr1, Zcchc7, Tmem9b, 4921524J17Rik, Cd74,
Gan, Sema4f, Lmbr1l, Slc2a2, Dab2ip, Crebrf, Rps6ka3, Slc29a3, Rnf157, Cpox, Dcaf5, Hgf, Tmem126a, Sptssa, Ugt2b1, Heatr3, C5ar2, Trappc10, Zcchc14, Cstf1, Plp2rt, Cpsf4l, Def8, Scai, Hsd3b3,
Rbm18, Naa40, Mmut, Hivep3, Vps13d, Bicc1, Stard6, Azi2, Esf1, Golga1, Afmid, Actr10, Per1, Gpatch11, Pik3ip1, Slc25a40, Fgd4, Itk, Rsbn1l, Tent5c, Sec31b, Pfkp, Mtcl3, Paqr4, Smpdl3b,
Zfp507, Rars2, Fndc3a, Bcorl1, Smox, 1700025G04Rik, Elf4, Zfp84, Mgll, Zbtb21, Gm20517, Itga4, Ralgapa2, Fat2, Cox14, Dennd4b, Serhl, Lancl3, Slc25a22, Dus2, Dio1, Kif1a, Chsy1, Tpcn1, Slc35e4,
Napepld, E2f2, Focad, Wdfy3, Dock9, Slc6a8, Med30, Ifrd2, Crabp2, Chek2, Grin1, Gpr146, Hivep1, Nup133, Psmd5, Tnfrsf26, Cntrl, Atxn1, Fbxl2, Kmt2a, Taf4b, Ppp3cc, Cd200, Tmem38a, Gab1,
Cyb561d1, Erbb4, Pcbd2, Insig2, Ell2, Iffo1, Ift57, Tmem94, Dse, Pygl, Evi5, Asph, Gk, Vezf1, Nol11, Irf4, Cyp2j5, Nme1-nme2, Ugt3a2, Synj2, Limk1, Smad7, Sdhaf2, Zfp62, Gne,
Zfp961, Gria2, Lca5, Stimate, Vamp8, Phip, Ahcyl2, Zfp329, Acss1, Pals1, Kctd12, Tasp1, Map3k8, Snip1, Hmg20a, Baiap2l1, B3galnt2, Utp18, Vps39, Fez2, Phyhip, Zfp36, Xpo5, Alpk2, Kbtbd2,
Dusp9, Fcho2, Camsap2, Il6ra, Brf1, Rrad, Ccdc146, Usp38, Tfcp2, Vrk3, Tmem248, Tm4sf1, Polg, Notch1, Rcl1, Atf7ip, Stxbp5, Cinp, Galnt2, C1ql3, Kcnj2, Zc3h4, Ubc, Mtm1, Pdhx,
Proser2, Usp9x, Cd2ap, Nt5c2, Sp2, Cnr1, Chd6, Zfp518a, Ppp2r2a, Rpl3l, Trim13, Zmym5, Mtfp1, Man2a2, Vac14, Vamp2, Scn5a, Mtpap, Tmem170, Fam117b, Blnk, Mettl26, Narf, Gatd3a, Tent4a,
Bpnt2, Dapp1, Dync2i1, Hibch, Cd53, Ccp110, Scyl3, Ankrd23, Pdxk, Gpr132, Vamp1, Skic3, Erc1, Fem1b, Dicer1, Arrb1, Stag1, Stbd1, Rbpj, Tle3, Kdr, Sdsl, Arhgef1, Ube3c, Srd5a3,
Fbxl8, Rnf217, Ramp2, Mrpl19, Ntng2, Ccdc174, 2310022A10Rik, Zkscan3, Bcor, Tia1, Hsd3b7, Ovca2, Porcn, Itfg1, Rpusd4, Prmt9, Pdcd11, Slc9a1, Rundc1, Lfng, Btrc, Micall1, Lemd3, Tbc1d5, Rhbdd1,
Timm17a, Klhl8, Emc9, Slc25a15, Syne1, Cd300lb, Zfp871, Mtrr, Xpc, Ice2, Slc41a1, Lysmd3, Polr3a, Arhgap31, Lilrb4b, Eif1ax, Taf1a, Zfp708, Cep41, Pclo, Neb, Esam, Lancl1, Prdm4, Cpne6,
Dnaaf5, Zbtb1, Slc9a6, Unc45b, Rasl12, Pex3, Trio, Gm27029, Mdm4, Purb, Mrpl46, Gm38431, Mylk4, Gstcd, Icam4, Mrpl4, Acad8, Zfp52, Lrpap1, Spast, Zfp948, Zbtb9, Ccdc141, Aste1, Orai3,
Ugt3a1, Blcap, Clint1, Ttc39b, Ak4, Mapre3, Srpk1, Tmem126b, Relch, Rab27a, Pigk, Rexo2, Mcm9, Man1a2, Kif26b, Ubald1, Gphr, Hoxa10, Ndfip2, Pgap1, Tex10, Srprb, Clcn6, Trp53bp2, Spryd4,
AI987944, Pofut1, Frmd5, Stk26, Zfp704, Zfp952, Lpar6, Il2ra, Ptprf, Fnip2, Rapgef4, Tbx3, Slc17a5, Kat5, Osgin1, Urgcp, Igbp1, Gbp8, Pcnp, Dhx30, Bicral, Mapk8ip2, Ptprb, Zfp119b, Yeats2,
Kif3b, Wdr35, Cenph, Amy1, Ldb3, Aktip, Zfp111, Nelfa, Prdm1, N4bp2l1, Kmt2d, Syne3, Hemk1, Luc7l, Cxadr, Ncoa1, Spred1, Nosip, Gbp7, Bag2, Cyp2c23, Yod1, Hmgcs2, Zdhhc6, Spg7,
Mettl16, Fbxw2, Btnl9, Marchf6, D430041D05Rik, Gpn3, 5730455P16Rik, Tbrg4, Lpin2, Clspn, Trmt5, Pcdhb18, Chst1, Pla2g6, Adgrg1, Mbp, Atad1, Rdh7, Auh, Zfp438, Pitx2, Hipk1, Mtmr12, Mast3, Epc1,
Ntn4, Proser1, Arhgap5, Bbx, Exoc6b, Rbfox3, Gna13, Tcn2, Pfkfb1, Podxl, Rpia, Snrk, Snx30, Rab23, Cdc27, Mmgt1, Mad2l1, Ddx20, Ralgapb, Nup58, Dennd2b, Lrrc4c, Zfp599, C3, Phka2,
Serpina1d, Ogfod2, Safb2, Wee1, Amigo2, Slc4a3, Siae, Cacng1, Adgrf5, Pik3r1, Pcdh10, Myh14, Khnyn, Negr1, Slco1b2, Igf2bp3, Katnip, Mgat3, Smarcd1, 2610008E11Rik, Tmem135, Kat14, Fosb, Xab2, Coq10b,
Dph1, Rusc2, Utp15, Dctn5, Zzz3, Prim2, Elk4, Fam117a, Onecut1, Rcor3, Rnft2, Pi4k2b, Cyp4a14, Lcmt2, Pogk, Alox12b, Tbc1d8, Trim25, Mfap3, Zfp715, Paxbp1, Srp54c, Xpo7, Zmym2, Fuca1,
Dnajc30, Phtf1, Ppp1r14c, Zfp60, Ppm1h, Atg4d, Casc3, Ostm1, Zrsr2, Lrrc8c, 1110059G10Rik, Slc38a9, Zmiz1, Psmd9, Slc31a1, Acmsd, Slc27a1, Kif5a, Ripor2, Cox15, Zfp148, Bcs1l, Aars2, Zyg11b, Ddx3y,
Sod2, Trp53i13, Melk, Foxn2, Pomp, Pno1, Slc35g1, Haus8, Spen, Edrf1, Ptk2b, Myl12b, Ark2n, Ostf1, Chd9, Uri1, Yju2b, Ccsap, Cd79b, Hnrnph3, Cdc73, Celf2, Nr1h3, Med18, Cdc37l1,
Hip1r, Mylpf, Gcnt4, Mfn2, Cep76, Serpinb6b, Ggt6, Vldlr, Nae1, Chchd4, Zfp422, Haus6, Fnbp1l, Slc25a12, Cnppd1, Runx2, Syvn1, Sgk3, Bloc1s6, Cluh, Psmf1, Glyctk, Cldn12, Rrp12, Atg9a,
Il17rd, Dync2h1, Cdh8, Rsc1a1, Nr2f2, Sox9, Tent4b, Rnf41, Rgcc, Rcbtb1, Slc4a4, Ppm1b, Rab33b, Il10, Borcs7, Slc25a13, Ttc21b, Zfyve9, Cdadc1, Txlnb, Vps37c, Exosc4, Bcl2l13, Dhrs7c, Casp8,
Fga, Idi1, 1700123O20Rik, Entpd6, Bach2, Cxcl16, Abcd1, Wdr4, Man1a, Pon1, Optn, Cx3cr1, Agl, Glyat, Chrm2, Mturn, Abhd13, Kbtbd4, Xrcc2, Qpct, Tmem229b, Bag4, Klf2, Kctd1, Dock8,
Tbc1d8b, Vmn1r66, Tmem167, Pld1, Ptpn9, Prr5, Fgd5, Orm1, Ace, Rassf2, Rmp24, Prkca, Npas2, Rnf19a, Galnt7, Hip1, Kdm1b, Apba1, Apoa1, Igsf9b, Dgcr8, Plag1, Pfn2, Kras, Dhx34,
Mettl15, Cracd, Nmnat3, Pla2r1, Zbtb7a, Socs1, Cxcr4, Itgb2, Pde8a, Ktn1, Nr4a1, Hltf, Ammecr1l, Snupn, Pole4, Nfya, Utrn, Ankmy2, Brinp3, Slc11a2, Mcm10, Kif5c, Pi4k2a, Ttc13, Tmem175,
Yaf2, Met, Slc35d1, Crybg2, Zup1, Per3, Fgf6, Kbtbd12, Jph4, Tmcc3, Akt2, Zfp592, Hpd, Uggt2, Cdk19, Sirt6, Sft2d3, Slc30a6, Smarca2, Atp6v0a1, Mug1, Map9, Myo1b, Eeig1, Ltb,
Zfp24, Cep70, Klf10, Ankrd49, Mitf, Ist1, Oxsm, Rnf2, Sephs1, Tnni3k, Ltn1, Natd1, Map3k5, Lonp2, Rgl2, Xpnpep3, Sema3e, Ccdc71l, Utp25, Stx7, Il1rap, Rnf169, Ubxn2b, Slc25a25, Prdm5,
Fam135a, Cbx2, Chchd10, Tbx20, Cd28, Gm4787, Cep170, Sbk1, Sema4d, Poc5, Thoc5, Maml1, Eomes, Dvl1, Maml2, Rhobtb1, Gm49388, Xiap, Heatr5a, Rad18, Mccc2, Ikbkg, Nhsl3, Dnajc11, Dgkg,
Tasl, Mcub, Ier5, Carmil2, Enpp3, Slc16a1, Arrdc3, Cfap97, Eif5b, Crlf3, Tst, Parp4, Inpp5d, Cask, Qpctl, Plcb2, Srgap3, Txndc16, Slc8b1, Stox2, Synj1, Ormdl2, Herc2, Aldh5a1, Rabep1,
Echdc1, Mroh1, Dcaf11, Atp2c1, Anxa8, Zc3hc1, Fam171a2, Samd4b, Fech, S100pbp, Mcam, Asgr2, Cdkl4, Cdkn2aip, Appbp2, Sar1b, Gabpb2, Papolg, Lancl2, Sufu, Pex1, Ccdc127, Maml3, Pde4b, Tial1,
Cdc14b, 4930523C07Rik, Tspan18, Ttll5, Zfp513, Trim26, Sypl1, Mup7, Usp11, Maip1, Cp, Fbxl9, Pyroxd2, Vps33b, Grik3, Pbdc1, Pigc, Srcap, Hes1, Cyp2d10, Zfp748, Cldn11, Aptx, Atp2b1, Suds3
